Organism: Homo sapiens
Source: Harmonizome dataset DisGeNET Gene-Disease Associations
Set type: disease
Association: gene-disease associations curated from genetic association studies
Measurement: genetic association by data aggregation from genome-wide association and other genetic association studies

Genes (16):
- ABO (ABO, alpha 1-3-N-acetylgalactosaminyltransferase and alpha 1-3-galactosyltransferase)
- ACR (acrosin)
- CRP (C-reactive protein)
- CSF3 (colony stimulating factor 3)
- HLA-A (major histocompatibility complex, class I, A)
- HLA-B (major histocompatibility complex, class I, B)
- IL17A (interleukin 17A)
- IL1A (interleukin 1 alpha)
- IL1B (interleukin 1 beta)
- IL25 (interleukin 25)
- MPO (myeloperoxidase)
- MYDGF (myeloid derived growth factor)
- NOS2 (nitric oxide synthase 2)
- PCYT1A (phosphate cytidylyltransferase 1A, choline)
- SMUG1 (single-strand-selective monofunctional uracil-DNA glycosylase 1)
- TNF (tumor necrosis factor)

Gene list: Aortitis
Link: https://www.disgenet.org/browser/0/1/0/C0003509
